Organism: Homo sapiens
Source: Enrichr library Rummagene kinases
Set type: gene sets mined from supplementary tables of open-access papers
Resource: https://rummagene.com/

Genes (106):
GRXCR2, TMC1, IGF1, CXCL1, FGF13, RRAD, JAK3, PLCG2, HMCN1, TNC, SPHKAP, COL6A3, BRCA2, CCL8, KITLG, IDO1, PPM1H, EFR3B, COL15A1, CXCL2, PRCP, SLC6A6, CEACAM7, TM4SF1, GBP2,
ADGRE5, GAS2L3, CEACAM5, CIITA, REEP2, PSG7, HRH1, PSG4, PSG9, DUSP23, STEAP1B, PSG6, RASGRP3, PPP1R3C, GBP1, GNA14, STEAP1, CPXM2, IFIT3, C1R, ST8SIA4, RAB30, OSBPL10, PSG8, ISG15,
PKP4, GBP3, ZNF608, ANGPTL2, PLN, FAM13C, DNM3, GNG7, G0S2, MYO1F, CXCL3, EMCN, CLVS1, ADGRE2, CEACAM1, LAMA4, GASK1B, ZNF436, TNFSF10, PSG1, SH2B2, TSHZ2, MAP3K8, DYSF, LDB2,
TMEM26, BNC2, PLA2G2A, CORIN, RGS16, ICAM1, NOVA1, FAM167B, IL33, MGST1, MYH7B, PSG3, SLIT2, MEOX1, CXCL10, CEACAM6, TBX3, KLHL6, LSR, TNF, LAMA3, SCAMP4, CCL2, CD83, DCLK2,
A2M, CD34, CXCL12, CCN1, EMILIN2, RAMP3

Gene list: PMC9528698-NIHMS1835045-supplement-Supp Table 35 3.Xlsx-Control TTN-Gene TTN
Study: PMC9528698
